Organism: Candidozyma auris
Source: Gene Ontology annotations
Aspect: biological process
Evidence codes: IEA electronic annotation

Genes annotated directly (1):
- B9J08_001183: acts upstream of or within, IEA

GO term: response to zinc ion starvation
Any process that results in a change in state or activity of a cell or an organism (in terms of movement, secretion, enzyme production, gene expression, etc.) as a result of a starvation stimulus, deprivation of zinc ion.
Identifier: GO:0120127
Parent terms: is a response to metal ion starvation
